disseminated intravascular coagulation
Xenopus laevis, Alliance of Genome Resources disease annotations

A disorder characterized by procoagulant substances entering the general circulation causing a systemic thrombotic process. The activation of the clotting mechanism may arise from any of a number of disorders. A majority of the patients manifest skin lesions, sometimes leading to PURPURA FULMINANS.

Identifier: DOID:11247
Synonyms: Consumption Coagulopathies; Consumption Coagulopathy; defibrination syndrome; DIC; diffuse or disseminated intravascular coagulation
Parent terms: is a blood coagulation disease; is a hemorrhagic disease; is a thrombophilia
Child terms with annotated genes: DIC in newborn (2)
Evidence codes: IEA electronic annotation

Associated genes (18):
- il10.L (interleukin 10 L homeolog): marker via orthology, IEA based on IL10 (Hsa)
- tnf.S (tumor necrosis factor S homeolog): marker via orthology, IEA based on TNF (Hsa)
- il6.L (interleukin 6 L homeolog): marker via orthology, IEA based on IL6 (Hsa)
- adamts13.L (ADAM metallopeptidase with thrombospondin type 1 motif 13 L homeolog): marker via orthology, IEA based on ADAMTS13 (Hsa)
- il6.S (interleukin 6 S homeolog): marker via orthology, IEA based on IL6 (Hsa)
- f2.S (coagulation factor II, thrombin S homeolog): marker via orthology, IEA based on F2 (Hsa)
- f13a1.S (coagulation factor XIII, A1 polypeptide S homeolog): implicated via orthology, IEA based on F13A1 (Hsa)
- plat.L (plasminogen activator, tissue L homeolog): marker via orthology, IEA based on PLAT (Hsa)
- f3.S (coagulation factor III (thromboplastin, tissue factor) S homeolog): implicated via orthology, IEA based on F3 (Hsa)
- tnf.L (tumor necrosis factor L homeolog): marker via orthology, IEA based on TNF (Hsa)
- serpinc1.S (serpin peptidase inhibitor, clade C (antithrombin), member 1 S homeolog): implicated via orthology, IEA based on SERPINC1 (Hsa)
- f13a1.L (coagulation factor XIII, A1 polypeptide L homeolog): implicated via orthology, IEA based on F13A1 (Hsa)
- proc.L (protein C, inactivator of coagulation factors Va and VIIIa L homeolog): marker via orthology, IEA based on PROC (Hsa)
- f3.L (coagulation factor III (thromboplastin, tissue factor) L homeolog): implicated via orthology, IEA based on F3 (Hsa)
- il10.S (interleukin 10 S homeolog): marker via orthology, IEA based on IL10 (Hsa)
- proc.S (protein C, inactivator of coagulation factors Va and VIIIa S homeolog): marker via orthology, IEA based on PROC (Hsa)
- serpinc1.L (serpin peptidase inhibitor, clade C (antithrombin), member 1 L homeolog): implicated via orthology, IEA based on SERPINC1 (Hsa)
- f2.L (coagulation factor II, thrombin L homeolog): marker via orthology, IEA based on F2 (Hsa)
